Gene list: Heat shock protein Hsp90, N-terminal
Species: Homo sapiens
Database: Enrichr library InterPro Domains 2019
Set type: genes whose proteins contain a domain or belong to a family
Resource: https://www.ebi.ac.uk/interpro/

Genes (9):
- HSP90AB1 (heat shock protein 90 alpha family class B member 1)
- HSP90AB2P (heat shock protein 90 alpha family class B member 2, pseudogene)
- TRAP1 (TNF receptor associated protein 1)
- HSP90AA4P (heat shock protein 90 alpha family class A member 4, pseudogene)
- HSP90AA2P (heat shock protein 90 alpha family class A member 2, pseudogene)
- HSP90AB3P (heat shock protein 90 alpha family class B member 3, pseudogene)
- HSP90AA1 (heat shock protein 90 alpha family class A member 1)
- HSP90AB4P (heat shock protein 90 alpha family class B member 4, pseudogene)
- HSP90B1 (heat shock protein 90 beta family member 1)
